Gene list: HP_AGENESIS_OF_PREMOLAR
Species: Homo sapiens
Database: MSigDB 2026.2.Hs, Human Phenotype Ontology
Description: Agenesis of premolar. Agenesis of premolar tooth. [https://orcid.org/0000-0002-9338-3017]
Exact source: HP:0011051

Members (16):
EDA, EDARADD, EIF4A3, FGF3, FGFR1, GREM2, IRF6, KCTD1, LRP6, MSX1, PAX9, PTBP1, SUMO1, TGFA, WNT10A, WNT10B
